Organism: Homo sapiens
Source: Harmonizome
Gene-disease associations curated from genetic association studies

## motion sickness
OMIM mapping confirmed by DO. [SN]. (Human Disease Ontology, DOID_2951)
Genes: ADRA2A

## atopy (ige)
disease cluster belonging to disease group immune (Genetic Association Database)
Genes: IL4R

## kidney diseases; proteinuria
disease cluster belonging to disease group renal (Genetic Association Database)
Genes: ACTN4, NPHS2

## unknown
Genes: KCNH2, MEN1

## metachronous triple carcinoma
disease cluster belonging to disease group cancer (Genetic Association Database)
Genes: CDKN2A

## hypercalciuric nephrocalcinosis
disease cluster belonging to disease group other (Genetic Association Database)
Genes: CLCN5

## bhr
Genes: ADAM33, ADRB2, IL13

## angioedema;
condition similar to urticarai but with swelling occuring in a lower layer of the dermis as well as in the subcutis (Experimental Factor Ontology, EFO_0005532)
Genes: ACE

## postural tachycardia syndrome
disease cluster belonging to disease group other (Genetic Association Database)
Genes: NOS3

## critical illness; sepsis
disease cluster belonging to disease group unknown (Genetic Association Database)
Genes: CD14, IL10, IL1B, IL6, LTA, MDM2

## meningococcal disease.
Infections with bacteria of the species NEISSERIA MENINGITIDIS. (Experimental Factor Ontology, EFO_0004249)
Genes: TNF

## pyloric stenosis, hypertrophic
Genes: MLN, SIK3

## lornoxicam pharmacokinetics
disease cluster belonging to disease group pharmacogenomic (Genetic Association Database)
Genes: CYP2C9

## hypotension
Blood pressure that is abnormally low. (Experimental Factor Ontology, EFO_0005251)
Genes: ABCB1, ADD1, ADRB2, APOE, GNB3

## lipolysis
disease cluster belonging to disease group metabolic (Genetic Association Database)
Genes: AHSG, USF1

## microscopy-positive tuberculosis
disease cluster belonging to disease group infection (Genetic Association Database)
Genes: SLC11A1

## beta-thalassemia; osteoporosis
disease cluster belonging to disease group hematological (Genetic Association Database)
Genes: COL1A1

## exposure to 1,3-butadiene
disease cluster belonging to disease group pharmacogenomic (Genetic Association Database)
Genes: CYP2E1, EPHX1, GSTM1, GSTP1, GSTT1

## antisocial behavior
Genes: COMT, MAOA

## tacrolimus pharmacokinetics; cyclosporine pharmacokinetics
disease cluster belonging to disease group pharmacogenomic (Genetic Association Database)
Genes: CYP3A5

## reduced cerebrospinal fluid pterins
disease cluster belonging to disease group other (Genetic Association Database)
Genes: TPP1

## purpura, henoch-schonlein
disease cluster belonging to disease group renal (Genetic Association Database)
Genes: NOS2

## demyelination
A loss of myelin from the internode regions along myelinated nerve fibers of the peripheral nervous system. (Human Phenotype Ontology, HP_0011096)
Genes: MPZ

## formaldehyde
The simplest aldehyde. (Chemical Entities of Biological Interest Ontology, CHEBI_16842)
Genes: GSTM1, GSTP1, GSTT1

## exercise training
disease cluster belonging to disease group unknown (Genetic Association Database)
Genes: PLIN1

## takayasu arteritis
A syndrome that involves inflammation of the aorta that carries blood from the heart to the rest of the body. (Human Disease Ontology, DOID_2508)
Genes: HLA-DRB1, PTPN22

## adenomatous polyps; colonic polyps
disease cluster belonging to disease group cancer (Genetic Association Database)
Genes: ADH1C, DNMT3B

## epistaxis; thrombasthenia
disease cluster belonging to disease group unknown (Genetic Association Database)
Genes: F2, F5, ITGB3, MTHFR

## testosterone; androgen; phytoestrogen
disease cluster belonging to disease group metabolic (Genetic Association Database)
Genes: CYP19A1, SHBG

## microscopic polyangiitis
Microscopic polyangiitis (MPA) is an inflammatory, necrotizing, systemic vasculitis that affects predominantly small vessels (i.e. small arteries, arterioles, capillaries, venules) in multiple organs. (Orphanet Rare Disease Ontology, Orphanet_727)
Genes: HLA-DRB1


Collection: GAD Gene-Disease Associations
